amino-acid betaine transmembrane transporter activity
Gallus gallus, Gene Ontology annotations

Enables the transfer of betaine from one side of a membrane to the other. Betaine is the N-trimethyl derivative of an amino acid.

Identifier: GO:0015199
Synonyms: betaine transmembrane transporter activity
Parent terms: is a quaternary ammonium group transmembrane transporter activity; is a modified amino acid transmembrane transporter activity
Aspect: molecular function
Evidence codes: IEA electronic annotation

Genes annotated directly (2):
- SLC22A4 (solute carrier family 22 member 4): enables, IEA
- SLC22A5 (solute carrier family 22 member 5): enables, IEA
